PMC11975801-JNE-37-e13499-s002.xlsx-sTable13_pnd14-SP1-Unnamed_3_SP1
Homo sapiens, Harmonizome dataset Rummagene Transcription Factor Associations 2026

Study: PMC11975801
Set type: transcription factor
Association: gene-transcription factor associations from automated text-mining of biomedical literature
Measurement: association by text-mining

Genes (16):
- DOK7 (docking protein 7)
- HMCN2 (hemicentin 2)
- RBM10 (RNA binding motif protein 10)
- ADAM11 (ADAM metallopeptidase domain 11)
- DSCAML1 (DS cell adhesion molecule like 1)
- GNG12 (G protein subunit gamma 12)
- FARS2 (phenylalanyl-tRNA synthetase 2, mitochondrial)
- ATP6V1C2 (ATPase H+ transporting V1 subunit C2)
- UTP18 (UTP18 small subunit processome component)
- CA10 (carbonic anhydrase 10 (inactive))
- SPAG9 (sperm associated antigen 9)
- KCND3 (potassium voltage-gated channel subfamily D member 3)
- EVC2 (EvC ciliary complex subunit 2)
- SORCS2 (sortilin related VPS10 domain containing receptor 2)
- TMCC3 (transmembrane and coiled-coil domain family 3)
- CDC42EP2 (CDC42 effector protein 2)
